FEZF2+ C9orf135-AS1+ Layer 5-6 Glutamatergic Neuron CL0000679
Homo sapiens, Enrichr library Azimuth Cell Types 2021

Set type: marker genes of a cell type
Resource: https://azimuth.hubmapconsortium.org/

Genes (10):
- SEMA3E (semaphorin 3E)
- FEZF2 (FEZ family zinc finger 2)
- LRRTM4 (leucine rich repeat transmembrane neuronal 4)
- OPCML (opioid binding protein/cell adhesion molecule like)
- EGFEM1P (EGF like and EMI domain containing 1, pseudogene)
- PRKD1 (protein kinase D1)
- CFAP95-DT (CFAP95 divergent transcript)
- SEMA5A (semaphorin 5A)
- HS3ST4 (heparan sulfate-glucosamine 3-sulfotransferase 4)
- RALYL (RALY RNA binding protein like)
